# Myotubular myopathy

Organism: Homo sapiens
Source: Enrichr library Rare Diseases AutoRIF Gene Lists
Set type: genes associated with a disease
Resource: https://amp.pharm.mssm.edu/geneshot/

Genes (109):
C2, COL6A1, CAV1, COL6A3, DOK7, POLE, NAV1, DMPK, MAPT, MYOG, KLHL41, CSTB, BIN1, FIG4, PTEN, DYSF, STIM1, TG, DNM2, MYOT, MYF6, BCL2, COIL, CASQ1, LMOD3,
RYR2, VCP, CRYAB, SCN4A, HACD1, NUCLEOLIN, DMD, PAM, LMNA, FLNC, FHL1, SBF1, MYF5, POMT1, MTMR6, MAK, MTMR1, HSPB8, MYO18B, HP, MYPN, TTN, FKRP, GFPT1, SBF2,
BAG3, TPM1, SPEG, LDB3, TYR, ORAI1, CA2, PLN, SELENON, CAPN3, ATM, MTMR2, WASL, IDS, NANOG, CACNA1S, KBTBD13, LAMA2, MTM1, GAL, ITGA7, CFL2, ACTN2, KY, ACTA1,
NMS, DSP, SCT, DAG1, TPM2, DNAJB6, POMGNT1, PIK3C3, PIK3C2B, SMN1, MTMR12, NEB, SRC, CAPS, TPM3, MYH7, ACTA2, MTMR14, EMD, RYR3, PLEC, KLHL40, RYR1, PIP, MTOR,
PYROXD1, PI3, TNNT1, PAX7, PIKFYVE, MMD, ST14, MTMR3, MSTN
